Organism: Homo sapiens
Source: ChEA3 tissue library, heart
Content: genes co-expressed with the factor in samples of this tissue

Co-expressed genes (300):
DIAPH3, XPOT, PRKD1, HLCS, SLC31A1, NIPA2, SLC29A3, LYPD6B, MARS1, SGPL1, ENC1, UTP25, ALG8, ZFP69B, TULP3, SLBP, E2F3, TOR1A, CTPS1, FRMD6, RHOA, PIP5K1A, CARS1, ZFHX2, SLC35B4,
PCK2, IARS1, POLR3C, ESYT1, TBP, ADAMTS12, AATF, OCRL, AIRIM, XPO6, TLCD3A, FAM167A, DDX47, TPM4, NRBF2, PSAT1, SLC37A3, PSTK, ARMC9, GARS1, SLC1A5, PPP1R10, LRRC8D, MTHFD1L, QSOX2,
NSF, RAB39B, DLG5, RPN2, GS1-124K5.12, YARS1, CCDC77, BRAP, UCHL1, TPGS2, KRT18, RFWD3, ZNF473, NHS, PSTPIP2, WDR53, CEP164, ERRFI1, KCTD5, DDX20, TMBIM6, CREB3L2, RNF4, CNN3, PSMC3IP,
CENPS, UTP14A, MOK, DCLRE1B, MREG, DYNLL1, GORASP2, SPRED3, ASIC1, ACAT2, MINAR1, MINPP1, ETV7, SLC7A5, MPZL1, PIGCP1, GLI2, OTUB2, SLC7A1, CLIP3, POLR1C, SRM, KMT5A, NIP7, AJUBA,
RP4-740C4.5, DHDDS, FBLN7, RAB23, FICD, LSM12P1, FMN2, ADM2, ULBP1, DPAGT1, GBA1LP, CHD1L, URB2, ACLY, ZNF425, B4GALT4, BUD31, RAB36, SPRING1, ERLIN1, MTHFD2, PLEKHA8P1, HSF2BP, SESN2, RNF41,
SPIN3, ZSWIM6, TCTN3, CSNK2A2, SH3RF1, OTX1, RP11-8H2.1, INHBE, DDX55, RAN, TMEM181, NHLH1, SH3BP4, SPRED2, DDX31, SMG8, DUSP12, GLA, NRXN3, DCTN5, FOXF2, LTB4R, ERGIC3, MTMR2, STT3A,
PIANP, S100A11, ATIC, YTHDF1, RAB3B, PLPP6, PABPC1, TRAF3, SPDL1, ZNF202, GTF2H3, ITLN2, MASTL, JADE3, ARL4C, SLFNL1, VAC14, NRP2, ABCA4, PIGG, AREL1, UCK2, TP53I11, SLC39A6, MED1,
POM121C, RNF34, IGLV5-52, ARF3, AADAT, COPS7B, SHMT2, STAC, NEMP1, TOMM34, ZNF391, ISG20L2, SARS1, KCTD10, IDH1, RIOK1, BRPF3, SLC38A12, NOP2, PABPC1L, SMARCD1, SLC7A11, ZDHHC9, SIGMAR1, TPBG,
MRM2, CHEK1, CYFIP1, PXDN, SKA1, TIMM10B, TLCD1, FGFRL1, CSTF2, RAB8A, STIL, CDC6, SRC, DNMBP, TGFBRAP1, INA, HMGXB4, MYO1B, PTPN14, FOXO3B, GPT2, USP14, CBS, NKX3-1, ZSCAN22,
PIGO, UMPS, SHBG, CDC45, CEP72, INTS14, HASPIN, KIAA0753, CHAMP1, NBR2, ALG1L6P, NEO1, SEC24A, EXT1, SLC71A2, ZNF746, RAD18, XXYLT1, ABL1, MYO1D, AC008522.1, ALG3, GPR108, APMAP, TRIAP1,
ENOPH1, TMEM268, CHIC2, SRPRB, UBE2Z, SEC31A, PSME3, ARF4, PIERCE1, PAWR, LANCL2, ACACA, GANAB, ELAPOR2, DCAF4, AHCYL1, RFT1, DZIP1, CSMD2, SDAD1, NUP50, CALU, SCD, SCAF4, BTD,
SLC38A2, TPST1, ZBTB39, PI4K2A, DRC2, C11orf24, GALNT7, ENTPD7, BZW1P2, TRIB3, SLC39A11, SLC35G1, ITSN1, UTP3, ALG1, FAM241B, RAI14, ATP6V0A2, RRP1B, DGUOK, NUP188, PMS2, ALDH18A1, SLC25A17, FOLR1

Transcription factor: ETV5 (ETS variant transcription factor 5)
